Organism: Homo sapiens
Source: miEAA, miRWalk GO mature

microRNAs (18):
- hsa-miR-590-3p
- hsa-miR-26b-5p
- hsa-miR-484
- hsa-miR-186-5p
- hsa-miR-141-3p
- hsa-let-7b-5p
- hsa-miR-454-3p
- hsa-miR-142-3p
- hsa-let-7d
- hsa-miR-17-5p
- hsa-miR-335-5p
- hsa-miR-424-5p
- hsa-miR-494-3p
- hsa-miR-941
- hsa-miR-193b-3p
- hsa-miR-106b-5p
- hsa-miR-182-5p
- hsa-miR-21-5p

microRNA set: GO0032922 circadian regulation of gene expression
